acsl1
Homo sapiens, Harmonizome dataset GeneRIF Biological Term Annotations

acyl-CoA synthetase long-chain family member 1. The protein encoded by this gene is an isozyme of the long-chain fatty-acid-coenzyme A ligase family. Although differing in substrate specificity, subcellular localization, and tissue distribution, all isozymes of this family convert free long-chain fatty acids into fatty acyl-CoA esters, and thereby play a key role in lipid biosynthesis and fatty acid degradation. Several transcript variants encoding different isoforms have been found for this gene. [provided by RefSeq, Nov 2013] (NCBI Entrez Gene Database, 2180)

Set type: biological term
Association: gene-biological term associations from literature-supported statements describing functions of genes
Measurement: association by literature curation

Genes (6):
- ACSL1 (acyl-CoA synthetase long chain family member 1)
- MIR205 (microRNA 205)
- FABP2 (fatty acid binding protein 2)
- SLC27A4 (solute carrier family 27 member 4)
- CD36 (CD36 molecule (CD36 blood group))
- INSR (insulin receptor)
